Organism: Mus musculus
Source: Enrichr library Allen Brain Atlas
Set type: genes expressed above or below the brain average in a brain structure
Resource: http://www.brain-map.org/

Up-regulated or higher (301):
Abca7, Abhd11, Abhd3, Acrbp, Adamdec1, Adamts14, Adamts2, Adamtsl3, Adamtsl5, Adat2, Adi1, Adm, Allc, Anln, Antxr2, APOBEC3B, Aqp9, Art4, Atp5pf, Atpsckmt, Birc5, Bpifb1, Bpifc, Btn1a1, C10ORF10,
C10ORF88, C12ORF65, C14ORF37, C19ORF25, C1ORF74, C9ORF50, Cabp7, Capn1, Carns1, Casp2, Cass4, Ccne2, Ccs, Cd53, Cdc42bpg, Cdca7, Cdh17, Cdh23, Cdh7, Cdkal1, Cenpq, Cep290, Cep70, Chad, Cldn10,
Clec4a2, Clrn3, Cmtm3, Col14a1, Col27a1, Coq7, Cox16, Cpa1, Crbn, Crebzf, Crip3, CST9L, Scp2, Cyp27a1, DAZ2, Dbx1, Ddt, Ddx59, Dnajb13, Dppa4, Ears2, Efhd1, Egf, Eif5a2, Elf4,
Elmo3, Elof1, Emilin2, Emp3, Emx2, Enpp6, Ermp1, Esrrb, Esrrg, Esyt1, Ethe1, Etv6, Exosc3, F10, Fancm, Fbln7, Fbxl21, Fbxo32, Fbxo40, Fes, Fgf15, Fkbp11, Fkbp7, Fndc8, Fnta,
Folr1, Foxd4, Frg1, Frrs1, Frs3, Fstl1, Ggct, Gjb1, Glp1r, Glra4, Glrx5, Gls, Gltp, Glud1, Gnmt, Gpha2, Gpr119, Gpr84, Gpx6, Gsdme, Gsta3, Hdx, Helq, Hmgcs2, Hoxb13,
Hoxc4, Hsd17b2, Il22ra1, Impa2, Impg1, Inhbb, Insl5, Insl6, Ints9, Irx2, Itgb5, Kank4, Kcnj13, Kcnq4, Kctd9, KIAA1614, Kif12, Klkb1, Krt16, Krtcap2, Lair1, Ldlrap1, Lias, Lif, Liph,
Lmbr1l, LOC81691, Lrrc27, Matn1, Me2, Mfsd6l, Mgarp, Miga1, Mkrn1, Mpo, Mpzl2, Mrap2, Mrpl47, Ms4a5, Msh6, Pip, Mtbp, Mthfd1l, Myl12b, Myom3, Nat1, Ncr1, Nek5, Nfkbie, Nherf2,
Nlrx1, Myc, Ocm, Oma1, Or52d1, Osbpl6, Ostn, P2rx6, Pafah2, Panx2, Pdcd1, Pdgfrl, Pdlim2, Peli3, Pex14, Pgghg, Pglyrp2, Phospho2, Pirb, Pknox1, Pla2g4a, Plcd4, Pld1, Plek2, Plg,
Plk3, Pold2, Pomc, Ppcs, Ppip5k2, Ppl, Prr5, Prr5l, Qprt, Rab30, Rassf6, Renbp, Rhog, Rinl, Rnaseh2a, Rnf115, Rorc, Rpp14, Rtel1, Rtn2, Rwdd2b, Ryk, S100a16, S100b, Samd11,
Samd3, Sec13, Sectm1b, Sema7a, Spp1, Sgpp2, Shroom1, Siah3, Sipa1l2, Sla2, Slc17a2, Slc25a31, Slc36a4, Nat2, Slc38a4, Slc44a3, Slc45a3, Slc4a2, Slc6a12, Slc9a8, Smpd2, Sostdc1, Spag1, Sptlc3, St6galnac4,
Stambpl1, Stat1, Steap4, Stk11ip, Stk24, Sv2c, Sytl4, Taf13, Taf5, Tas1r1, Tas2r146-ps1, TAS2R7, Tbc1d2b, Tbc1d4, Tbrg4, Tbxas1, Tff3, Tfpi2, Tgfb1i1, Timm50, Tll1, Tmc6, Tmcc2, Tmcc3, Tmem125,
Tmem190, Tmem207, Tmem38b, Tmub1, Tnni3, Tonsl, TP53BP2, TPD52L3, Trim8, Tsfm, Ttc9c, Tubb4a, Ublcp1, Unc119, Upf2, Upk1b, Usp39, Vars1, Wee2, Ythdf2, Zfand2a, Zfp217, Zfyve19, ZNF384, ZNF764,
Zyx

Down-regulated or lower (300):
Acin1, Adgrl3, Agap2, Ajap1, Ak2, Akap8l, Anapc16, Anks1b, Ap3d1, Ap3m2, Ar, Arhgap27, Arhgef17, Arl4a, Arrb2, Astn1, Atp6v0b, Atp8a1, Auts2, Bclaf1, Brd9, C15ORF41, C1ORF95, C1qc, C4ORF29,
C6ORF222, C9ORF142, Ca11, Hpca, Cacna1g, Cacna1h, Cacna2d1, Cadps2, Calb1, Camk2a, Capn10, Cartpt, Casd1, Ccdc82, Ccnd1, Cd200r1l, Cdh10, Cdh11, Cdk5r1, Cebpa, Celf3, Chac1, Chst11, Clip2, Clk1,
Clu, Cnbp, Cnot3, Col25a1, Col4a1, Cpne5, Cpne7, Cpsf6, Cpsf7, Crocc, Cryl1, Csmd1, Csmd3, Csrnp3, Ctnnb1, Ctnnd2, Ctxn1, Cxadr, Cxcl14, Cyp46a1, Dagla, Dbn1, Dcaf7, Ddost, Ddx17,
Ddx6, Dgcr8, Dicer1, Dlg2, Dlg4, Dlk2, Dpp10, Dscaml1, E2f5, Eid1, Eif2ak4, Elmo2, Epha4, Erc2, Ereg, Fam120c, Fat3, Fbh1, Fbxl3, Flrt3, Fxn, Fxyd6, Fyn, Gabbr1, Gabra4,
Gabrb1, Gad1, Gap43, Gas7, Gdf6, Gldc, Glipr1l2, Glod4, Gnai1, Gnai2, Gng2, Golm2, Gpi1, Gpm6a, Gpr146, Gpr17, Gpr26, Gpr83, Gria1, Gria2, Grik2, Grik5, Grk3, Grm7, H2ac4,
Hddc3, Hectd4, Hes5, Hhex, HIST1H2BO, Hmgn1, Hnrnpl, Hp1bp3, Hpcal4, Huwe1, Ifi204, Igsf8, Il10rb, Il1rapl1, Itm2c, Iyd, Jph4, Jund, Kcnip2, Kcnn3, KIAA1024L, Kif24, Krabd3, Kri1, Lca5,
Ldha, Lhfpl2, Lhx9, Limd2, Lmtk3, LOC728392, Lratd1, Lrfn5, Luc7l2, Ly6h, Maged1, Map2k1, Map3k10, Mcfd2, Mmp16, Morf4l2, Mpp2, Mpzl1, Mras, Msl1, Mtch1, Ncoa5, Nedd4l, Nell2, Nktr,
Nlgn2, Nlgn3, Nos3, Npy1r, Nr1i2, Nrxn1, Ntrk2, Ntsr2, Nxph1, Ocln, Optc, Pabpn1, Pacs1, Parp8, Pcdh17, Pcdh18, Pcdh19, Pcdh20, Pcdha11, Pcdha4, Pcdha5, Pcdha9, Pcdhga10, Pcdhga11, Pcdhga12,
Pcdhga8, Pcdhga9, Pcdhgc4, Pcmtd2, Pcsk2, Pdgfra, Pea15a, Pgrmc1, Phc1, Phf14, Phka1, Pim1, Pisd, Plcd3, Pou5f2, Ppic, Ppp1r14c, Ppp1r1a, Prkca, Prkcg, Prrc2b, Ptbp1, Ptpn2, Ptpn5, Ptpro,
Pum2, Qpctl, Qrich1, Rab11b, Rab21, Rab3c, Rapgefl1, Raph1, Rasal1, Rbm5, Rcn1, Retreg2, Rgma, Rhpn2, Rims3, Rnf114, Rnf215, Rnf25, Rpl17, Rtn1, Rxfp3, Safb, Sbf2, Scn2a, Scn3b,
Sec61a1, Selenow, Serbp1, Serp2, Set, Sez6l, Sfpq, Shc2, Shisa7, Sirpa, Slc24a3, Slc2a13, Slc36a2, Slc6a1, Smarca1, Snx15, Sox2, Sp4, Spock3, Spop, Sprn, Srsf2, Stk32c, Stra8, Strn4,
Syngap1, Synpr, Syt1, Syt10, Tcaf1, Tial1, Timp2, Tmem91, Tnfaip6, Tob1, Tpm3, Trrap, Ttyh3, Tub, Tusc3, Unc5d, Unk, Vps33a, Zfp207, Zfp445, Zfp57, Zmym3, Zmym5, Zmym6, ZNF3

Gene set: rhombomere 4
